tRNA catabolic process (GO:0016078)
Caenorhabditis elegans, WormEnrichr library GO Biological Process AutoRIF Predicted zscore

Set type: genes predicted for the term from their co-expression with genes already linked to it

Genes (199):
aakg-1, AC8.10, AC8.3, ace-2, adpr-1, agef-1, akap-1, ama-1, apc-17, atl-1, attf-3, B0511.12, B0546.3, bltp-2, C28H8.3, C34F6.10, C36B1.9, camt-1, cand-1, cbp-1, cdh-1, cmtr-1, daf-2, daf-5, daf-8,
dapk-1, dcaf-1, denn-4, dgk-4, dhc-1, dip-2, dkf-2, dnbp-1, ecps-1, eel-1, egl-10, egl-2, egl-4, egl-8, ego-2, epg-5, F09E5.10, F28C1.3, F32B5.7, F39C12.1, F46F11.1, F48E8.4, F54B3.1, F55F10.1, F59E12.16,
F59E12.6, fhip-1, fnip-2, frl-1, frm-1, gap-1, gck-4, gcn-1, gcy-28, gei-8, gfrl-1, gon-1, gon-2, hda-4, hecd-1, hgap-2, hif-1, hpo-11, hum-2, ilcr-1, ints-1, jac-1, kcc-2, kdin-1, klp-4,
larp-1, let-363, let-716, let-765, lin-14, lin-59, lpd-3, lrk-1, lrp-2, lst-6, magu-1, mca-3, mgl-2, mig-38, mnk-1, mpz-1, mrck-1, mtm-10, ncr-1, nhl-2, nhr-119, nhr-88, noa-1, nrx-1, nxf-1,
olrn-1, osm-3, pad-1, par-1, pde-2, pde-6, pes-7, pezo-1, phka-1, phkb-1, phkg-1, pifk-1A, plc-1, pld-1, plx-1, pmr-1, pod-2, pqn-41, pqn-87, ptp-3, qui-1, rabx-5, rbc-1, rbc-2, rde-12,
rhgf-3, rme-8, rpi-2, rpm-1, rpoa-1, sax-7, scc-2, scpr-1, scyl-1, sdc-3, sel-2, set-16, sma-9, smg-1, smgl-1, snf-6, snx-13, spl-3, ssl-1, T04C9.1, T24B8.7, tag-151, tank-1, tbc-14, tbc-17,
tcer-1, ten-1, tftc-1, toe-1, tra-2, trm-2A, trpp-8, trr-1, ttc-7, tub-2, twk-2, ubr-1, ubr-4, unc-103, unc-116, unc-13, unc-16, unc-2, unc-26, unc-33, unc-44, unc-53, unc-68, unc-70, unc-73,
uso-1, vab-10, vps-11, vps-13D, vps-50, wdfy-3, xpd-1, xrn-1, Y39A1A.22, Y39G10AR.11, Y50D7A.8, Y54E10A.11, Y54E2A.4, Y60A3A.11, Y71F9B.6, Y71G10AR.4, Y71G12B.13, Y71H2B.8, Y75B8A.13, Y79H2A.3, Y92H12A.5, zfr-1, znfx-1, zoo-1
